Organism: Canis lupus familiaris
Source: Gene Ontology annotations
Aspect: molecular function
Evidence codes: IEA electronic annotation

Genes annotated directly (2):
- LMNA (lamin A/C): enables, IEA
- LMNB1 (lamin B1): enables, IEA

GO term: structural constituent of nuclear lamina
The action of a molecule that contributes to the structural integrity of nuclear lamina.
Identifier: GO:0160123
Parent terms: is a structural molecule activity
